Organism: Homo sapiens
Source: miEAA, GO Annotations indirect mature

microRNAs (7):
- hsa-miR-1972
- hsa-miR-5587-5p
- hsa-miR-4650-5p
- hsa-miR-378a-5p
- hsa-miR-4743-5p
- hsa-miR-6801-5p
- hsa-miR-98-5p

microRNA set: tRNA demethylation (GO:1990983)
